Organism: Homo sapiens
Source: Enrichr library ChEA 2022
Set type: target genes near binding peaks of a transcription factor in ChIP experiments
Resource: https://maayanlab.cloud/chea3/

Genes (201):
ACSF3, ACVR2A, ADAMTS20, ADCY7, ADORA3, AFAP1L1, AHI1, AKAP13, AP1M1, BLM, C1QTNF3, CBFA2T3, CCDC12, CCND3, CCNE1, CCNJ, CD83, CD9, CDH17, CDH23, CDRT4, CEBPA, CEBPE, CEP68, CEP70,
CLEC16A, CNGB1, COPZ1, COX5A, CRISP2, CTCF, CTCFL, CTNNA3, CTR9, CUEDC1, CXXC5, CYSLTR2, DEPDC1B, DLGAP1, DUS3L, DUSP2, E2F2, EEF2, EGLN3, EIF4ENIF1, ELMO1, ENTPD1, ERG, ETS1, ETS2,
EVI5, EXOC6B, F2RL3, FADS2, FHDC1, FLI1, FLT1, FOXO3, GATA2, GCNT2, GEM, GFI1B, GFOD1, GFOD2, GRHL2, GSE1, GTF3C5, HAAO, HBS1L, HDGF, HHEX, HMGA2, HOMER3, HPCAL1, IFIH1,
IFNAR2, IL10RA, IL20RA, INF2, INTS1, ITGA2B, ITGB3, JARID2, KCTD7, KIFC3, KLF2, LDLRAD3, LRPPRC, LSM3, LY86, LYL1, LYST, MAD1L1, MAFK, MAML2, MAML3, MAN1C1, MAP3K5, MBNL1, MDGA1,
MICALL2, MID1, MKNK1, MKNK2, MSH6, MYB, MYCN, NFE2, NFIX, NID1, NPAS3, NRGN, NRTN, NT5C2, ODC1, OLIG1, OPRD1, P2RX7, P2RY1, PADI1, PANK1, PAQR7, PDE4D, PIK3CB, PIK3R1,
PKMYT1, PLCG2, PLEK, POR, PPA2, PPCDC, PPFIA1, PPP1R13B, PRCC, PRKACB, PSD3, PSMG1, PTPRJ, PUS7L, RAB11FIP3, RABGEF1, RAC2, RAI14, RAP1A, RAP1B, RASA2, RBM38, RCBTB2, REEP3, RERE,
RHAG, RPL6, RPLP1, RPN1, RPP25, RREB1, RUNX1, RUNX2, RXRA, SAXO6, SDC4, SEMA4D, SETD4, SFI1, SIX2, SKAP2, SLC35D3, SLC41A3, SLC6A6, SLC7A10, SLC7A8, SNX10, SPA17, SPRED1, SRBD1,
ST3GAL1, ST3GAL2, ST8SIA1, STARD7, STMN1, SUFU, TAL1, TBC1D14, TBC1D7, TDG, TLE3, TMEM86B, TMPRSS13, TNFAIP8, TOX2, TRMT1, TULP4, UBASH3A, VAMP8, VAV1, WWOX, ZBTB38, ZEB2, ZFP36L2, ZFPM1,
ZNRF1

Gene list: SCL 19346495 ChIP-Seq HPC-7 Human
Study: PMID:19346495
